Relations of Homo sapiens PRDX1 in curated interaction databases, through Pathway Commons

PRDX1 interacts with AAR2 (BioGRID) [PMID 28515276]; ABCF1 (DIP) [PMID 26751641]; ABL1 (IntAct/BioGRID) [PMID 17352427]; ACAA1 (BioGRID) [PMID 31536960]; ACAA2 (BioGRID) [PMID 22939629]; ACAT1 (BioGRID) [PMID 31536960]; ACE2 (BioGRID) [PMID 36057605]; ACO2 (BioGRID) [PMID 27684187]; ACTB (BioGRID) [PMID 29339092, 35831314]; ADH5 (IntAct/BioGRID) [PMID 21988832]; ADRB2 (IntAct/BioGRID) [PMID 28298427]; ADRM1 (IntAct) [PMID 16990800]; AGO4 (IntAct/BioGRID) [PMID 19167051]; AGR2 (BioGRID) [PMID 30575818, 31436131]; AHCY (BioGRID) [PMID 35831314]; AIMP2 (BioGRID) [PMID 35546148]; ALDH3A1 (BioGRID) [PMID 31436131]; ANAPC15 (IntAct/BioGRID) [PMID 26496610]; ANLN (BioGRID) [PMID 31586073]; AP2A1 (DIP) [PMID 26751641]; APP (IntAct) [PMID 30664241]; AR (IntAct) [PMID 17909037, 19737972]; ARAF (BioGRID) [PMID 29777862]; ARHGEF2 (BioGRID) [PMID 26344197]; ARIH2 (BioGRID) [PMID 31253590].
PRDX1 interacts with ASS1 (BioGRID) [PMID 26344197]; ASXL1 (BioGRID) [PMID 36180891]; ASXL2 (BioGRID) [PMID 36180891]; ASXL3 (BioGRID) [PMID 36180891]; ATF1 (BioGRID) [PMID 25192599]; ATP5MK (BioGRID) [PMID 31536960]; ATXN3 (BioGRID) [PMID 30455355]; AXIN2 (IntAct/BioGRID) [PMID 24412244]; BAP1 (BioGRID) [PMID 35446349]; BAX (BioGRID) [PMID 26344197]; BIRC3 (BioGRID) [PMID 30948266]; BMI1 (IntAct) [PMID 34316702]; BRCA1 (BioGRID) [PMID 26831064]; BRD4 (BioGRID) [PMID 31239290]; BTF3 (BioGRID) [PMID 33644029]; BTRC (IntAct/BioGRID) [PMID 21988832, 36199071]; C19orf53 (DIP) [PMID 26751641]; CACYBP (BioGRID) [PMID 22863883]; CALM1 (BioGRID) [PMID 15840729]; CALM2 (BioGRID) [PMID 15840729]; CALM3 (BioGRID) [PMID 15840729]; CAND1 (IntAct/BioGRID) [PMID 21145461]; CAT (BioGRID) [PMID 26344197]; CCDC22 (BioGRID) [PMID 35271311]; CCNB1 (IntAct/BioGRID) [PMID 26496610].
PRDX1 interacts with CCNF (BioGRID) [PMID 36114006]; CCR4 (IntAct/BioGRID) [PMID 28298427]; CDC20 (BioGRID) [PMID 35271311]; CDC37 (BioGRID) [PMID 16611982]; CDC42 (IntAct/BioGRID) [PMID 26496610]; CDC73 (BioGRID) [PMID 27462432]; CDH1 (BioGRID) [PMID 25468996]; CDK1 (BioGRID) [PMID 11986303]; CDK2 (BioGRID) [PMID 21319273]; CDK7 (BioGRID) [PMID 36042349]; CDK9 (BioGRID) [PMID 26209609]; CFL1 (BioGRID) [PMID 26344197, 31536960]; CFTR (IntAct/BioGRID) [PMID 26618866, 29924966, 31324722, 36012204]; CHD1 (DIP) [PMID 26751641]; CHMP4C (BioGRID) [PMID 31586073]; CIC (BioGRID) [PMID 29844126]; CIT (BioGRID) [PMID 31586073]; CLEC4G (IntAct/BioGRID) [PMID 18230642, 18624398]; CMTR1 (BioGRID) [PMID 30320910]; COL1A1 (IntAct) [PMID 26848503]; COPB2 (DIP) [PMID 26751641]; COPS5 (IntAct/BioGRID) [PMID 21145461]; COPS6 (IntAct/BioGRID) [PMID 21145461]; COX17 (BioGRID) [PMID 31536960]; COX6B1 (BioGRID) [PMID 31536960].
PRDX1 interacts with CRY1 (BioGRID) [PMID 25756610]; CSAG2 (IntAct) [PMID 32761762]; CSAG3 (IntAct) [PMID 32761762]; CTBP1 (IntAct) [PMID 31041561]; CTBP2 (BioGRID) [PMID 30585266]; CTSD (BioGRID) [PMID 35831314]; CUL1 (IntAct/BioGRID) [PMID 21145461]; CUL2 (IntAct/BioGRID) [PMID 21145461]; CUL3 (IntAct/BioGRID) [PMID 21145461, 35563538]; CUL4A (IntAct/BioGRID) [PMID 21145461]; CUL4B (IntAct/BioGRID) [PMID 21145461, 28225217]; CUL5 (IntAct/BioGRID) [PMID 21145461, 33712558]; CUL7 (BioGRID) [PMID 24711643]; CYLD (BioGRID) [PMID 27591049]; DAB2 (BioGRID) [PMID 22323290]; DAZAP1 (BioGRID) [PMID 26344197]; DCAF4L2 (BioGRID) [PMID 27158335]; DCPS (BioGRID) [PMID 29478914]; DCUN1D1 (IntAct/BioGRID) [PMID 21145461]; DDRGK1 (BioGRID) [PMID 32807901]; DDX24 (DIP/BioGRID) [PMID 26751641, 35864588]; DDX39B (BioGRID) [PMID 27684187]; DHX9 (DIP) [PMID 26751641]; DNAJC21 (BioGRID) [PMID 35271311]; DNPH1 (BioGRID) [PMID 22939629].
PRDX1 interacts with DPP9 (IntAct) [PMID 32814053]; DUX4 (BioGRID) [PMID 26816005]; DUX4L9 (BioGRID) [PMID 26816005]; DVL2 (BioGRID) [PMID 36398662]; ECT2 (BioGRID) [PMID 31586073]; EFTUD2 (BioGRID) [PMID 28515276]; EGFR (IntAct/BioGRID) [PMID 18271526, 20029029, 23956138, 31980649]; EGLN3 (BioGRID) [PMID 26972000]; EIF4A3 (BioGRID) [PMID 23084401]; ELP1 (BioGRID) [PMID 18303054]; EMC4 (BioGRID) [PMID 27342126]; EPB41L5 (BioGRID) [PMID 33961781]; EPS15 (BioGRID) [PMID 19380743]; EZH2 (BioGRID) [PMID 36517590]; FANCD2 (BioGRID) [PMID 31180492]; FBXO43 (BioGRID) [PMID 34645483]; FERMT3 (IntAct/BioGRID) [PMID 26496610]; FGF11 (BioGRID) [PMID 28027390]; FN1 (BioGRID) [PMID 19738201]; FOLR1 (BioGRID) [PMID 34185411]; FOXO1 (BioGRID) [PMID 36964488]; FPR1 (BioGRID) [PMID 29339092]; FSCN1 (BioGRID) [PMID 26344197]; FUS (BioGRID) [PMID 25192599]; FZR1 (BioGRID) [PMID 33306668].
PRDX1 interacts with G3BP1 (BioGRID) [PMID 26777405]; GABARAP (IntAct) [PMID 20562859]; GABARAPL1 (IntAct) [PMID 20562859]; GABARAPL2 (IntAct/BioGRID) [PMID 20562859, 29149599]; GABPB1 (BioGRID) [PMID 29339092]; GAN (BioGRID) [PMID 26460568]; GAPDH (IntAct/BioGRID/HPRD) [PMID 16169070, 26344197]; GRAMD4 (BioGRID) [PMID 34841685]; GRB2 (IntAct) [PMID 12577067]; GRN (IntAct) [PMID 26370502]; GSTP1 (BioGRID) [PMID 35027562]; HDAC2 (BioGRID) [PMID 30737378]; HDAC6 (BioGRID) [PMID 35676659]; HECTD1 (BioGRID) [PMID 22863883]; HEXIM1 (BioGRID) [PMID 29845934]; HNRNPA1 (BioGRID) [PMID 25324306]; HNRNPL (BioGRID) [PMID 35831314]; HSPA5 (BioGRID) [PMID 36042349]; HSPA8 (BioGRID) [PMID 27684187]; HTRA3 (IntAct) [PMID 29477555]; IKZF1 (BioGRID) [PMID 35583604]; IKZF3 (BioGRID) [PMID 35583604]; INS (BioGRID) [PMID 32457219]; INSIG1 (BioGRID) [PMID 32322062]; INSIG2 (BioGRID) [PMID 32322062].
PRDX1 interacts with IQCB1 (IntAct/BioGRID) [PMID 21565611]; IRF3 (BioGRID/HPRD) [PMID 16189514]; ISG15 (BioGRID) [PMID 16009940, 16815975]; ITGA4 (BioGRID) [PMID 22623428]; JUN (IntAct) [PMID 25609649]; KAT6A (BioGRID) [PMID 36180891]; KDM1A (IntAct/DIP) [PMID 26751641]; KIF20A (BioGRID) [PMID 31586073]; KIF23 (BioGRID) [PMID 31586073]; KIF2A (DIP) [PMID 26751641]; KPNA2 (BioGRID) [PMID 29339092]; KRT17 (BioGRID) [PMID 29859926]; LAP3 (BioGRID) [PMID 26344197]; LARP7 (BioGRID) [PMID 29845934]; LGALS8 (BioGRID) [PMID 34225486]; LGALS9 (BioGRID) [PMID 31995728]; LOXL2 (BioGRID) [PMID 31409639]; LRRK2 (IntAct/BioGRID) [PMID 31046837]; LUC7L (BioGRID) [PMID 21988832]; LUCAT1 (BioGRID) [PMID 30690837]; MACROH2A1 (BioGRID) [PMID 28242625]; MAGEA3 (BioGRID) [PMID 31267705]; MAGEB6 (IntAct) [PMID 32814053]; MAGOH (BioGRID) [PMID 23084401]; MALAT1 (BioGRID) [PMID 28973437].
PRDX1 interacts with MAP1LC3A (IntAct) [PMID 20562859]; MAP1LC3B (IntAct/BioGRID) [PMID 20562859, 29149599]; MAP2K2 (IntAct/BioGRID) [PMID 31980649]; MAPK14 (BioGRID) [PMID 29582423]; MAPT (IntAct) [PMID 26269332, 35063084]; MARCKS (BioGRID) [PMID 30942445]; MCM2 (BioGRID) [PMID 25963833]; MCM5 (BioGRID) [PMID 25963833]; MDH2 (BioGRID) [PMID 31536960]; MECOM (BioGRID) [PMID 23858473]; MED11 (BioGRID) [PMID 35271311]; MED19 (BioGRID) [PMID 35271311]; MED25 (BioGRID) [PMID 35271311]; MED31 (BioGRID) [PMID 35271311]; MEPCE (BioGRID) [PMID 29845934]; METTL1 (BioGRID) [PMID 22863883]; METTL14 (IntAct/BioGRID) [PMID 29507755]; MPG (BioGRID) [PMID 23537643]; MPP1 (IntAct/BioGRID) [PMID 26496610]; MSH6 (BioGRID) [PMID 26344197]; MSN (BioGRID) [PMID 35831314]; MSX2 (BioGRID) [PMID 35356984]; MT-RNR2 (HPRD) [PMID 16583711]; MTHFD1 (DIP) [PMID 26751641]; MTRNR2L1 (BioGRID) [PMID 16583711].
PRDX1 interacts with MYC (IntAct/BioGRID/HPRD) [PMID 12196529, 21988832, 29467282, 35013218, 36424410]; MYCN (BioGRID) [PMID 35013218]; MYD88 (IntAct/BioGRID) [PMID 21988832]; NAA40 (BioGRID) [PMID 33916271]; NANS (BioGRID) [PMID 26344197]; NCBP1 (IntAct) [PMID 32960270]; NCF1 (IntAct/BioGRID) [PMID 30833792]; NDN (BioGRID) [PMID 32529326]; NEDD8 (IntAct/BioGRID) [PMID 21145461]; NEK4 (IntAct/BioGRID) [PMID 25798074]; NF2 (BioGRID) [PMID 26549023]; NFKB1 (IntAct) [PMID 25609649]; NIPSNAP2 (DIP) [PMID 26751641]; NME1 (IntAct/BioGRID) [PMID 31980649, 35831314]; NMRAL1 (BioGRID) [PMID 31796584]; NPC2 (BioGRID) [PMID 35831314]; NR2C2 (BioGRID) [PMID 30463901]; NSD2 (BioGRID) [PMID 31248990]; NTRK1 (BioGRID) [PMID 25921289]; OBSL1 (BioGRID) [PMID 24711643]; OTUB1 (IntAct/BioGRID) [PMID 26752685]; PAICS (BioGRID) [PMID 35831314]; PCDH7 (BioGRID) [PMID 36762613]; PDP1 (BioGRID) [PMID 31536960]; PEBP1 (BioGRID) [PMID 22939629].
PRDX1 interacts with PGR (IntAct) [PMID 33846359]; PHB1 (BioGRID) [PMID 27025967]; PIDD1 (BioGRID) [PMID 21415862]; PIGR (BioGRID) [PMID 34638806]; PIH1D1 (BioGRID) [PMID 28515276]; PINK1 (BioGRID) [PMID 31300519]; PLCB4 (DIP) [PMID 26751641]; PLEKHA4 (BioGRID) [PMID 31091453]; PML (BioGRID) [PMID 34795231]; PPP1CA (IntAct/BioGRID) [PMID 25593058, 29669786]; PPP1R21 (BioGRID) [PMID 33961781]; PPP2R1A (IntAct/BioGRID/HPRD) [PMID 17540176]; PPP2R1B (IntAct/BioGRID/HPRD) [PMID 17540176]; PPP2R2B (IntAct) [PMID 19156129]; PPP2R5D (BioGRID) [PMID 22863883]; PPT1 (BioGRID) [PMID 25865307]; PRC1 (BioGRID) [PMID 31586073]; PRDX2 (BioGRID) [PMID 22863883, 22939629, 26344197]; PRDX3 (BioGRID) [PMID 26344197, 33961781]; PRDX4 (BioGRID/HPRD) [PMID 9388242, 21988832, 33961781]; PRDX5 (BioGRID) [PMID 22939629, 26344197, 31536960]; PRDX6 (BioGRID) [PMID 22939629]; PREP (BioGRID) [PMID 35831314]; PRKCZ (BioGRID) [PMID 29491746]; PRKDC (BioGRID) [PMID 22863883].
PRDX1 interacts with PRKN (IntAct/BioGRID) [PMID 24244333, 25959826, 32929329, 35256949]; PRMT1 (BioGRID) [PMID 34728620]; PRNP (IntAct) [PMID 28671123]; PRPF8 (BioGRID) [PMID 28515276]; PTEN (IntAct/BioGRID) [PMID 19369943, 26561776]; PTGER4 (IntAct/BioGRID) [PMID 28298427]; PXN (BIND) [PMID 15163412]; RAB11A (BioGRID) [PMID 37232246]; RAB4B (IntAct/BioGRID) [PMID 26496610]; RAC2 (BioGRID) [PMID 31871319]; RAD23A (BioGRID) [PMID 22939629]; RAD52 (IntAct/BioGRID) [PMID 19338310]; RANBP9 (BioGRID) [PMID 34383978]; RBM39 (BioGRID) [PMID 28302793]; RC3H1 (BioGRID) [PMID 30209976]; RECQL4 (BioGRID) [PMID 29229926]; RHOB (BioGRID) [PMID 31871319]; RHOC (BioGRID) [PMID 31871319]; RHOV (BioGRID) [PMID 31871319]; RIN3 (IntAct/BioGRID) [PMID 32552912]; RIOK1 (BioGRID) [PMID 21081503]; RIPK3 (IntAct) [PMID 14743216]; RNF113A (BioGRID) [PMID 35819319]; RNF123 (BioGRID) [PMID 29676528]; RNF144A (BioGRID) [PMID 29212245].
PRDX1 interacts with RNF7 (BioGRID) [PMID 33712558]; RNF8 (BioGRID) [PMID 35831895]; RNH1 (BioGRID) [PMID 22939629]; RNLS (IntAct) [PMID 30456273]; RPA1 (BioGRID) [PMID 24332808]; RPA2 (BioGRID) [PMID 24332808]; RPA3 (BioGRID) [PMID 24332808]; RPS6KB2 (BioGRID) [PMID 25324306]; RUFY1 (BioGRID) [PMID 36282215]; SCCPDH (BioGRID) [PMID 31536960]; SESN1 (BIND/BioGRID/HPRD) [PMID 15105503]; SESN2 (BIND/BioGRID/HPRD) [PMID 15105503]; SFPQ (DIP) [PMID 26751641]; SH2D1B (IntAct/BioGRID) [PMID 21988832]; SH3BGRL2 (BioGRID) [PMID 22939629]; SHC1 (BioGRID) [PMID 19380743]; SKI (BioGRID) [PMID 25670202]; SLFN11 (BioGRID) [PMID 33863777]; SMARCD1 (BioGRID) [PMID 21988832]; SMC2 (DIP) [PMID 26751641]; SNAI1 (BioGRID) [PMID 29331416]; SNCA (BioGRID) [PMID 17893145]; SNW1 (BioGRID) [PMID 35831314]; SOD1 (BioGRID) [PMID 22939629, 26344197]; SOX2 (BioGRID) [PMID 21280222].
PRDX1 interacts with SPR (BioGRID) [PMID 26344197]; SPRTN (BioGRID) [PMID 33567341]; SRSF3 (DIP) [PMID 26751641]; SRXN1 (IntAct/DIP) [PMID 18172504]; STK3 (IntAct) [PMID 23386615]; STK4 (IntAct) [PMID 23386615]; SUZ12 (BioGRID) [PMID 24457600]; TANGO2 (BioGRID) [PMID 26344197]; TERF1 (IntAct/BioGRID) [PMID 21044950]; TET2 (BioGRID) [PMID 29735542]; TIPIN (BioGRID) [PMID 17141802]; TIPRL (BioGRID) [PMID 22939629]; TKT (BioGRID) [PMID 22939629]; TMPO (BioGRID) [PMID 28902428]; TNF (BioGRID) [PMID 27545878]; TP53 (BioGRID) [PMID 32807901]; TPM3 (BioGRID) [PMID 22939629]; TPT1 (IntAct) [PMID 27607350]; TRAF6 (BioGRID) [PMID 29929436]; TRIM25 (BioGRID) [PMID 29117863]; TRIM26 (BioGRID) [PMID 33869196]; TRIM31 (BioGRID) [PMID 34650049]; TRIM37 (BioGRID) [PMID 33194618]; TRIM4 (BioGRID) [PMID 26524401]; TRIM67 (BioGRID) [PMID 36215168].
PRDX1 interacts with TSNAX (IntAct/BioGRID) [PMID 26496610]; TUBA1A (IntAct) [PMID 27291054]; TUBB3 (IntAct) [PMID 27291054]; TXN (IntAct/BioGRID) [PMID 10843682, 17557078, 26344197, 33338048]; U2AF2 (BioGRID) [PMID 26641092]; UBC (BioGRID) [PMID 27182664]; UBE2F (BioGRID) [PMID 33712558]; UBE2H (BioGRID) [PMID 22939629]; UBE2M (BioGRID) [PMID 26344197, 28581483]; UBE3A (BioGRID) [PMID 20589759]; UBL4A (BioGRID) [PMID 23246001]; UCHL5 (BioGRID) [PMID 21800051, 29377617]; UFL1 (BioGRID) [PMID 32807901]; URM1 (BioGRID) [PMID 22939629]; USP11 (BioGRID) [PMID 36490346]; USP15 (BioGRID) [PMID 31952546]; USP5 (BioGRID) [PMID 22939629]; VCAM1 (IntAct/BioGRID) [PMID 19738201, 22623428]; VCP (BioGRID) [PMID 35562734]; VHL (BioGRID) [PMID 22234250]; VIRMA (BioGRID) [PMID 29507755]; VRK3 (BioGRID) [PMID 28927264]; WDR5 (BioGRID) [PMID 33022573]; WTAP (IntAct/BioGRID) [PMID 29507755]; XRN2 (DIP) [PMID 26751641].
PRDX1 interacts with YAP1 (BioGRID) [PMID 22939629]; YWHAQ (BioGRID) [PMID 15161933]; YWHAZ (IntAct) [PMID 15161933]; ZBTB18 (IntAct/BioGRID) [PMID 36414381]; ZC3H18 (BioGRID) [PMID 29298432]; ZEB1 (BioGRID) [PMID 34462429]; ZFP36L2 (BioGRID) [PMID 29449217]; ZFR (BioGRID) [PMID 22939629]; ZNF598 (BioGRID) [PMID 28685749]; ZRANB1 (BioGRID) [PMID 35944360].
PRDX1 is in a complex with PI4K2A (CORUM) [PMID 23676666]; SRXN1 (CORUM) [PMID 18172504].